PPIE (Homo sapiens): relations recorded in curated interaction databases

PPIE interacts with ACBD3 (BioGRID) [PMID 26186194, 33961781]; ACE2 (IntAct) [PMID 34799561, 37100772]; ACIN1 (BioGRID) [PMID 27684187]; ACTC1 (BioGRID) [PMID 30890647]; ADSL (BioGRID) [PMID 27684187]; AKAP9 (BioGRID) [PMID 27684187]; AP2A2 (BioGRID) [PMID 27684187]; AQR (IntAct/DIP/BioGRID) [PMID 24981860, 25599396, 26186194, 26344197, 27684187, 28514442 and 1 more]; ARHGEF11 (IntAct/BioGRID) [PMID 32203420]; ATF1 (BioGRID) [PMID 27684187]; BAG2 (BioGRID) [PMID 33961781]; BCAS2 (IntAct/BioGRID) [PMID 26186194, 28514442, 33961781]; BDH2 (BioGRID) [PMID 33961781]; BMI1 (BioGRID) [PMID 24457600]; BRAP (BioGRID) [PMID 27684187]; BUD31 (IntAct/BioGRID) [PMID 26186194, 27684187, 28514442, 33961781]; CCDC12 (IntAct/BioGRID) [PMID 26186194, 28514442, 33961781]; CDC40 (BioGRID) [PMID 33961781]; CDC5L (BioGRID) [PMID 26186194, 29395067, 33961781]; CEBPZ (BioGRID) [PMID 27684187]; CFDP1 (IntAct/BioGRID) [PMID 24981860]; CHD9 (BioGRID) [PMID 27684187]; CHTF8 (IntAct/BioGRID) [PMID 26186194, 28514442, 33961781]; CPSF4 (BioGRID) [PMID 27684187]; CPSF6 (BioGRID) [PMID 35271311].
PPIE interacts with CRNKL1 (IntAct/BioGRID) [PMID 26186194, 26344197, 27684187, 28514442, 33961781]; CSNK1A1 (BioGRID) [PMID 27684187]; CSNK2A2 (BioGRID) [PMID 35271311]; CTNNB1 (BioGRID) [PMID 27684187]; CTNNBL1 (BioGRID) [PMID 35271311]; CWC15 (BioGRID) [PMID 33961781]; CWF19L1 (BioGRID) [PMID 33961781]; CWF19L2 (IntAct/BioGRID) [PMID 26186194, 28514442, 33961781]; DDX17 (BioGRID) [PMID 27684187]; DDX21 (BioGRID) [PMID 27684187]; DDX3X (BioGRID) [PMID 27684187]; DDX5 (BioGRID) [PMID 27684187]; DDX54 (BioGRID) [PMID 27684187]; DDX6 (BioGRID) [PMID 27684187]; DHX15 (BioGRID) [PMID 27684187]; DHX35 (BioGRID) [PMID 27684187, 33961781]; DHX8 (IntAct/BioGRID) [PMID 27684187, 28514442, 33961781]; DHX9 (BioGRID) [PMID 27684187]; DNAJC17 (BioGRID) [PMID 33961781]; DNAJC9 (BioGRID) [PMID 33957083]; DNASE1L2 (BioGRID) [PMID 33961781]; DVL3 (IntAct/BioGRID) [PMID 28514442, 33961781]; DYNC1H1 (BioGRID) [PMID 27684187]; E2F4 (BioGRID) [PMID 35253629]; EEF1A1 (BioGRID) [PMID 27684187].
PPIE interacts with EFTUD2 (BioGRID) [PMID 27684187, 28515276, 33961781]; EIF4A3 (IntAct/BioGRID) [PMID 23084401, 27684187]; EIF6 (BioGRID) [PMID 27684187]; ELAVL2 (IntAct/BioGRID) [PMID 28514442, 33961781]; ERCC3 (BioGRID) [PMID 27684187]; ESR1 (IntAct/BioGRID) [PMID 31527615]; ESS2 (BioGRID) [PMID 33961781]; EWSR1 (BioGRID) [PMID 27684187]; EXOSC2 (BioGRID) [PMID 27684187]; FASTK (BioGRID) [PMID 27684187]; FGFR3 (IntAct) [PMID 32814053]; FLOT2 (BioGRID) [PMID 27684187]; FUS (BioGRID) [PMID 27684187]; FXR2 (BioGRID) [PMID 27684187]; FZR1 (BioGRID) [PMID 33306668]; GCFC2 (BioGRID) [PMID 33961781]; GNB1 (BioGRID) [PMID 27684187]; GOLGA2 (BioGRID) [PMID 27684187]; GPATCH1 (IntAct/BioGRID) [PMID 26186194, 28514442, 33961781]; GSN (IntAct) [PMID 32814053]; GTSE1 (BioGRID) [PMID 34133714]; H2BC11 (BioGRID) [PMID 24981860]; H3C1 (IntAct) [PMID 20541251]; H3C10 (IntAct) [PMID 20541251]; H3C11 (IntAct) [PMID 20541251].
PPIE interacts with H3C12 (IntAct) [PMID 20541251]; H3C2 (IntAct) [PMID 20541251]; H3C3 (IntAct) [PMID 20541251]; H3C4 (IntAct) [PMID 20541251]; H3C6 (IntAct) [PMID 20541251]; H3C7 (IntAct) [PMID 20541251]; H3C8 (IntAct) [PMID 20541251]; HNRNPA1 (BioGRID) [PMID 27684187]; HNRNPA2B1 (BioGRID) [PMID 27684187]; HNRNPA3 (BioGRID) [PMID 27684187]; HNRNPC (BioGRID) [PMID 27684187, 33961781]; HNRNPCL1 (BioGRID) [PMID 33961781]; HNRNPF (BioGRID) [PMID 27684187]; HNRNPH1 (BioGRID) [PMID 27684187]; HNRNPK (BioGRID) [PMID 27684187]; HNRNPL (BioGRID) [PMID 28611215]; HNRNPM (BioGRID) [PMID 27684187]; HNRNPR (BioGRID) [PMID 27684187]; HNRNPU (BioGRID) [PMID 27684187]; HNRNPUL1 (BioGRID) [PMID 27684187]; HSP90AA1 (BioGRID) [PMID 27684187]; HSP90AB1 (BioGRID) [PMID 27684187]; HSPA5 (BioGRID) [PMID 27684187]; HSPA8 (BioGRID) [PMID 27684187]; HSPD1 (BioGRID) [PMID 27684187].
PPIE interacts with HUWE1 (BioGRID) [PMID 27684187]; IGF2BP3 (BioGRID) [PMID 27684187]; IK (BioGRID) [PMID 27684187]; ILF2 (BioGRID) [PMID 33961781]; INKA2 (BioGRID) [PMID 33961781]; IQGAP1 (BioGRID) [PMID 27684187]; ISY1 (IntAct/DIP/BioGRID) [PMID 24981860, 25599396, 26186194, 26344197, 27684187, 28514442 and 1 more]; KIAA1143 (IntAct/BioGRID) [PMID 28514442, 33961781]; KMT2A (IntAct/BioGRID/HPRD) [PMID 11313484, 18676843, 20541251]; KPNA2 (BioGRID) [PMID 27684187]; KRAS (BioGRID) [PMID 27684187]; KTN1 (BioGRID) [PMID 27684187]; LANCL2 (BioGRID) [PMID 27684187]; LMNA (BioGRID) [PMID 27684187]; LRPPRC (BioGRID) [PMID 27684187]; LRRFIP2 (BioGRID) [PMID 27684187]; LUC7L (BioGRID) [PMID 27684187]; LUC7L2 (BioGRID) [PMID 27684187]; MAGOH (IntAct/BioGRID) [PMID 23084401]; MARK3 (BioGRID) [PMID 27684187]; MATR3 (BioGRID) [PMID 27684187]; MCM6 (BioGRID) [PMID 27684187]; MECP2 (IntAct/BioGRID) [PMID 24981860]; MEX3C (BioGRID) [PMID 27684187]; MTMR4 (BioGRID) [PMID 33961781].
PPIE interacts with MTREX (BioGRID) [PMID 27684187]; MYC (BioGRID) [PMID 35013218]; MYCN (BioGRID) [PMID 35013218]; NCL (BioGRID) [PMID 27684187]; NCOA6 (BioGRID) [PMID 27684187]; NKAPD1 (IntAct/BioGRID) [PMID 28514442, 33961781]; ODF2 (IntAct) [PMID 35709258]; OR2T1 (BioGRID) [PMID 27684187]; PABPC1 (BioGRID) [PMID 27684187]; PATL1 (BioGRID) [PMID 27684187]; PAXBP1 (BioGRID) [PMID 27684187]; PCBP1 (BioGRID) [PMID 27684187]; PCID2 (BioGRID) [PMID 27684187]; PCM1 (BioGRID) [PMID 34133714]; PCNA (BioGRID) [PMID 27684187]; PDIA3 (IntAct/BioGRID) [PMID 30021884]; PHF13 (IntAct/BioGRID) [PMID 26186194, 28514442, 33961781]; PHYHIP (IntAct/BioGRID/HPRD) [PMID 16169070]; PLEKHA4 (BioGRID) [PMID 31091453]; PLRG1 (IntAct/BioGRID) [PMID 28514442, 33961781]; PNKP (BioGRID) [PMID 27684187]; PNN (IntAct/BioGRID) [PMID 28514442, 33961781]; PNO1 (BioGRID) [PMID 27684187]; POLL (BioGRID) [PMID 33961781]; PPIL1 (BioGRID) [PMID 33961781].
PPIE interacts with PPIL2 (BioGRID) [PMID 27684187]; PRC1 (BioGRID) [PMID 34133714]; PRDX2 (BioGRID) [PMID 27684187]; PRKAR2A (BioGRID) [PMID 27684187]; PRKRA (BioGRID) [PMID 27684187]; PRMT5 (BioGRID) [PMID 27684187]; PRPF19 (IntAct/BioGRID) [PMID 27684187, 28514442, 33961781, 35271311]; PRPF40A (BioGRID) [PMID 27684187]; PRPF6 (BioGRID) [PMID 34133714]; PRPF8 (BioGRID) [PMID 27684187, 28515276]; PTBP3 (BioGRID) [PMID 27684187]; PVR (IntAct) [PMID 37100772]; RAB1A (BioGRID) [PMID 27684187]; RALY (BioGRID) [PMID 27684187]; RALYL (IntAct/BioGRID) [PMID 28514442, 33961781]; RBM17 (BioGRID) [PMID 27684187]; RBM22 (IntAct/BioGRID) [PMID 26186194, 27684187, 28514442, 33961781]; RBM39 (BioGRID) [PMID 27684187, 28302793, 35271311]; REC8 (IntAct/BioGRID) [PMID 24981860]; RECQL4 (BioGRID) [PMID 29229926]; RET (BioGRID) [PMID 34133714]; RHOA (BioGRID) [PMID 27684187]; RIOX1 (BioGRID) [PMID 27684187]; RNF138 (BioGRID) [PMID 27684187]; RNPS1 (BioGRID) [PMID 27684187].
PPIE interacts with RPL10 (BioGRID) [PMID 27684187]; RPL12 (BioGRID) [PMID 27684187]; RPL15 (BioGRID) [PMID 27684187]; RPL18 (BioGRID) [PMID 27684187]; RPL23 (BioGRID) [PMID 27684187]; RPL27 (BioGRID) [PMID 27684187]; RPL27A (BioGRID) [PMID 27684187]; RPL28 (BioGRID) [PMID 27684187]; RPL3 (BioGRID) [PMID 27684187]; RPL30 (BioGRID) [PMID 27684187]; RPL35A (BioGRID) [PMID 27684187]; RPL4 (BioGRID) [PMID 27684187]; RPL6 (BioGRID) [PMID 27684187]; RPL7 (BioGRID) [PMID 27684187]; RPL8 (BioGRID) [PMID 27684187]; RPL9 (BioGRID) [PMID 27684187]; RPL9P7 (BioGRID) [PMID 27684187]; RPL9P8 (BioGRID) [PMID 27684187]; RPLP0 (BioGRID) [PMID 27684187]; RPS26 (BioGRID) [PMID 27684187]; RPS3A (BioGRID) [PMID 27684187]; RPS4X (BioGRID) [PMID 27684187]; RPS6 (BioGRID) [PMID 27684187]; RPS7 (BioGRID) [PMID 27684187]; RPS8 (BioGRID) [PMID 27684187].
PPIE interacts with RPS9 (BioGRID) [PMID 27684187]; RRP1B (BioGRID) [PMID 27684187]; SART1 (BioGRID) [PMID 27684187]; SEC24B (BioGRID) [PMID 27684187]; SF1 (BioGRID) [PMID 27684187]; SF3A1 (IntAct/DIP/BioGRID) [PMID 25599396, 27684187]; SF3A2 (IntAct/DIP/BioGRID) [PMID 22939629, 25599396]; SF3B2 (BioGRID) [PMID 27684187]; SFN (BioGRID) [PMID 27684187]; SLC10A2 (IntAct/BioGRID) [PMID 28514442]; SLC16A11 (IntAct) [PMID 28666119]; SLC19A2 (IntAct/BioGRID) [PMID 26186194, 28514442, 33961781]; SLC25A21 (IntAct/BioGRID) [PMID 26186194, 28514442, 33961781]; SLU7 (BioGRID) [PMID 34133714]; SMAD3 (BioGRID) [PMID 27684187]; SMC1A (BioGRID) [PMID 24981860]; SMC3 (BioGRID) [PMID 24981860]; SNIP1 (IntAct/BioGRID) [PMID 28514442, 30404004]; SNRNP40 (IntAct/BioGRID) [PMID 27684187, 28514442, 33961781, 37689310]; SNRPA (BioGRID) [PMID 35271311]; SNRPA1 (IntAct/BioGRID) [PMID 28514442, 33961781]; SNRPB (BioGRID) [PMID 35271311]; SNRPB2 (BioGRID) [PMID 33961781]; SNRPC (BioGRID) [PMID 35271311]; SNRPD2 (BioGRID) [PMID 27684187].
PPIE interacts with SNRPD3 (BioGRID) [PMID 33961781]; SNRPE (IntAct/BioGRID) [PMID 28514442, 33961781]; SNRPF (IntAct/BioGRID) [PMID 27684187, 28514442, 33961781]; SNRPG (BioGRID) [PMID 28514442, 33961781]; SNRPGP15 (IntAct) [PMID 28514442]; SNW1 (IntAct/BioGRID) [PMID 26186194, 27684187, 28514442, 33961781]; SPANXN2 (BioGRID) [PMID 33961781]; SPATS2 (BioGRID) [PMID 27684187]; SPECC1 (BioGRID) [PMID 27684187]; SRRM1 (BioGRID) [PMID 27684187]; SRRM2 (BioGRID) [PMID 27684187]; SRSF11 (BioGRID) [PMID 27684187]; SRSF2 (BioGRID) [PMID 27684187]; SRSF3 (BioGRID) [PMID 27684187]; SRSF4 (BioGRID) [PMID 27684187]; SRSF5 (BioGRID) [PMID 27684187]; SRSF6 (BioGRID) [PMID 27684187]; SRSF7 (BioGRID) [PMID 27684187, 33961781]; SRSF9 (BioGRID) [PMID 27684187]; SSB (BioGRID) [PMID 27684187]; SSRP1 (BioGRID) [PMID 35271311]; SUMO2 (BioGRID) [PMID 34133714]; SYF2 (IntAct/BioGRID) [PMID 26186194, 28514442, 33961781]; SYNCRIP (BioGRID) [PMID 27684187]; TAF1 (BIND) [PMID 12808131].
PPIE interacts with TFIP11 (BioGRID) [PMID 33961781]; THOC2 (BioGRID) [PMID 27684187]; THOC5 (BioGRID) [PMID 27684187]; TJP1 (BioGRID) [PMID 27684187]; TOP1 (BioGRID) [PMID 35271311]; TRA2B (BioGRID) [PMID 27684187]; TRIM55 (IntAct/BioGRID) [PMID 31391242]; TRIM63 (BioGRID) [PMID 31391242]; TRIM67 (BioGRID) [PMID 36215168]; TRMT61B (IntAct/BioGRID) [PMID 26186194, 28514442, 33961781]; TSSC4 (IntAct/BioGRID) [PMID 28514442, 33961781]; TUBB (BioGRID) [PMID 27684187]; U2AF1L4 (BioGRID) [PMID 27684187]; U2AF2 (BioGRID) [PMID 26344197]; UPF1 (BioGRID) [PMID 27684187]; USB1 (IntAct/BioGRID) [PMID 26186194, 28514442, 33961781]; WDR82 (BioGRID) [PMID 27684187]; WDR83 (IntAct/BioGRID) [PMID 26186194, 28514442, 33961781]; XAB2 (IntAct/DIP/BioGRID/HPRD) [PMID 16189514, 22365833, 24981860, 25416956, 25599396, 26186194 and 4 more]; XRCC5 (BioGRID) [PMID 27684187]; YJU2 (IntAct/BioGRID) [PMID 28514442]; YJU2B (BioGRID) [PMID 33961781]; YTHDC1 (BioGRID) [PMID 27684187]; YWHAB (BioGRID) [PMID 27684187]; YWHAE (BioGRID) [PMID 27684187].
PPIE interacts with YWHAG (BioGRID) [PMID 27684187]; YWHAZ (BioGRID) [PMID 27684187]; ZC3H18 (IntAct/BioGRID) [PMID 28514442, 29298432, 33961781]; ZCCHC10 (BioGRID) [PMID 33961781]; ZNF326 (BioGRID) [PMID 27684187]; ZNF830 (IntAct/DIP/BioGRID) [PMID 24981860, 25599396, 26186194, 26627737, 28514442, 33961781].
PPIE is in a complex with ACIN1 (CORUM) [PMID 12226669]; ALYREF (CORUM) [PMID 11991638, 12226669]; AQR (IntAct/CORUM) [PMID 11991638, 12226669, 14681455, 25599396, 37165190, 37369199]; BCAS2 (CORUM) [PMID 12226669]; BUD13 (CORUM) [PMID 12226669]; BUD31 (CORUM) [PMID 12226669]; CACTIN (CORUM) [PMID 11991638, 12226669]; CD2BP2 (CORUM) [PMID 12226669]; CDC40 (CORUM) [PMID 11991638, 12226669]; CDC5L (CORUM) [PMID 11991638, 12226669]; CDK12 (CORUM) [PMID 12226669]; CFAP20 (CORUM) [PMID 12226669]; CIRBP (CORUM) [PMID 12226669]; CPSF6 (CORUM) [PMID 12226669]; CRNKL1 (CORUM) [PMID 11991638, 12226669]; CTNNBL1 (CORUM) [PMID 12226669]; CWC15 (CORUM) [PMID 11991638, 12226669]; CWC22 (CORUM) [PMID 11991638, 12226669]; CWC27 (CORUM) [PMID 11991638]; DDX17 (CORUM) [PMID 12226669]; DDX23 (CORUM) [PMID 11991638, 12226669]; DDX39B (CORUM) [PMID 12226669]; DDX3X (CORUM) [PMID 12226669]; DDX41 (CORUM) [PMID 11991638, 12226669]; DDX46 (CORUM) [PMID 12226669].
PPIE is in a complex with DDX5 (CORUM) [PMID 11991638, 12226669]; DHX15 (CORUM) [PMID 12226669]; DHX16 (CORUM) [PMID 12226669]; DHX35 (CORUM) [PMID 11991638]; DHX38 (CORUM) [PMID 11991638, 12226669]; DHX8 (CORUM) [PMID 11991638, 12226669]; DHX9 (CORUM) [PMID 12226669]; DNAJC8 (CORUM) [PMID 12226669]; EFTUD2 (CORUM) [PMID 11991638, 12226669]; EIF4A3 (CORUM) [PMID 11991638, 12226669]; ESS2 (CORUM) [PMID 11991638, 12226669]; FRG1 (CORUM) [PMID 11991638]; GPATCH1 (CORUM) [PMID 11991638]; HNRNPA1 (CORUM) [PMID 11991638]; HNRNPA2B1 (CORUM) [PMID 11991638]; HNRNPA3 (CORUM) [PMID 11991638]; HNRNPC (CORUM) [PMID 11991638]; HNRNPF (CORUM) [PMID 11991638]; HNRNPH1 (CORUM) [PMID 11991638]; HNRNPK (CORUM) [PMID 11991638]; HNRNPM (CORUM) [PMID 11991638]; HNRNPR (CORUM) [PMID 11991638]; HNRNPU (CORUM) [PMID 11991638]; HTATSF1 (CORUM) [PMID 12226669]; IGF2BP3 (CORUM) [PMID 12226669].
PPIE is in a complex with IK (CORUM) [PMID 12226669]; ISY1 (IntAct/CORUM) [PMID 11991638, 12226669, 14681455, 25599396, 37165190, 37369199]; LSM2 (CORUM) [PMID 11991638, 12226669]; LSM3 (CORUM) [PMID 11991638, 12226669]; LSM4 (CORUM) [PMID 12226669]; LSM6 (CORUM) [PMID 12226669]; LSM7 (CORUM) [PMID 12226669]; LUC7L3 (CORUM) [PMID 12226669]; MAGOH (CORUM) [PMID 11991638, 12226669]; MFAP1 (CORUM) [PMID 12226669]; MOV10 (CORUM) [PMID 12226669]; MTREX (CORUM) [PMID 11991638, 12226669]; NCBP1 (CORUM) [PMID 12226669]; NCBP2 (CORUM) [PMID 12226669]; NUDT21 (CORUM) [PMID 12226669]; PABPC1 (CORUM) [PMID 11991638, 12226669]; PAXBP1 (CORUM) [PMID 12226669]; PLRG1 (CORUM) [PMID 11991638, 12226669]; PNN (CORUM) [PMID 11991638]; PPIH (CORUM) [PMID 12226669]; PPIL1 (CORUM) [PMID 11991638, 12226669]; PPIL2 (CORUM) [PMID 12226669]; PPIL3 (CORUM) [PMID 11991638, 12226669]; PPM1G (CORUM) [PMID 12226669]; PPWD1 (CORUM) [PMID 11991638, 12226669].
PPIE is in a complex with PRP4K (CORUM) [PMID 11991638, 12226669]; PRPF18 (CORUM) [PMID 12226669]; PRPF19 (CORUM) [PMID 11991638, 12226669]; PRPF3 (CORUM) [PMID 12226669]; PRPF31 (CORUM) [PMID 12226669]; PRPF4 (CORUM) [PMID 12226669]; PRPF40A (CORUM) [PMID 12226669]; PRPF6 (CORUM) [PMID 11991638, 12226669]; PRPF8 (CORUM) [PMID 11991638, 12226669]; PUF60 (CORUM) [PMID 12226669]; RALY (CORUM) [PMID 11991638]; RBM15 (CORUM) [PMID 12226669]; RBM17 (CORUM) [PMID 12226669]; RBM22 (CORUM) [PMID 11991638, 12226669]; RBM25 (CORUM) [PMID 12226669]; RBM39 (CORUM) [PMID 12226669]; RBM8A (CORUM) [PMID 11991638, 12226669]; RBMX (CORUM) [PMID 11991638]; RNPS1 (CORUM) [PMID 12226669]; SART1 (CORUM) [PMID 11991638, 12226669]; SF1 (CORUM) [PMID 12226669]; SF3A1 (CORUM) [PMID 11991638, 12226669]; SF3A2 (CORUM) [PMID 11991638, 12226669]; SF3A3 (CORUM) [PMID 11991638, 12226669]; SF3B1 (CORUM) [PMID 11991638, 12226669].
PPIE is in a complex with SF3B2 (CORUM) [PMID 11991638, 12226669]; SF3B3 (CORUM) [PMID 11991638, 12226669]; SF3B4 (CORUM) [PMID 12226669]; SF3B6 (CORUM) [PMID 12226669]; SLU7 (CORUM) [PMID 11991638, 12226669]; SMNDC1 (CORUM) [PMID 12226669]; SMU1 (CORUM) [PMID 12226669]; SNRNP200 (CORUM) [PMID 11991638, 12226669]; SNRNP27 (CORUM) [PMID 12226669]; SNRNP40 (CORUM) [PMID 11991638, 12226669]; SNRNP70 (CORUM) [PMID 12226669]; SNRPA (CORUM) [PMID 12226669]; SNRPA1 (CORUM) [PMID 11991638, 12226669]; SNRPB (CORUM) [PMID 11991638, 12226669]; SNRPB2 (CORUM) [PMID 11991638, 12226669]; SNRPC (CORUM) [PMID 12226669]; SNRPD1 (CORUM) [PMID 11991638, 12226669]; SNRPD2 (CORUM) [PMID 11991638, 12226669]; SNRPD3 (CORUM) [PMID 11991638, 12226669]; SNRPE (CORUM) [PMID 11991638, 12226669]; SNRPF (CORUM) [PMID 11991638, 12226669]; SNRPG (CORUM) [PMID 11991638, 12226669]; SNU13 (CORUM) [PMID 12226669]; SNW1 (CORUM) [PMID 11991638, 12226669]; SPEN (CORUM) [PMID 12226669].
PPIE is in a complex with SRRM1 (CORUM) [PMID 11991638, 12226669]; SRRM2 (CORUM) [PMID 11991638, 12226669]; SRRT (CORUM) [PMID 12226669]; SRSF1 (CORUM) [PMID 11991638, 12226669]; SRSF11 (CORUM) [PMID 12226669]; SRSF2 (CORUM) [PMID 12226669]; SRSF3 (CORUM) [PMID 12226669]; SRSF4 (CORUM) [PMID 12226669]; SRSF5 (CORUM) [PMID 12226669]; SRSF6 (CORUM) [PMID 12226669]; SRSF7 (CORUM) [PMID 12226669]; SRSF9 (CORUM) [PMID 12226669]; SYF2 (CORUM) [PMID 11991638, 12226669]; SYNCRIP (CORUM) [PMID 11991638]; TCERG1 (CORUM) [PMID 12226669]; TFIP11 (CORUM) [PMID 11991638, 12226669]; THOC1 (CORUM) [PMID 12226669]; THOC2 (CORUM) [PMID 12226669]; THOC3 (CORUM) [PMID 12226669]; THOC5 (CORUM) [PMID 12226669]; THOC6 (CORUM) [PMID 12226669]; THOC7 (CORUM) [PMID 12226669]; TRA2B (CORUM) [PMID 12226669]; TRIR (CORUM) [PMID 12226669]; TXNL4A (CORUM) [PMID 12226669].
PPIE is in a complex with U2AF1 (CORUM) [PMID 11991638, 12226669]; U2AF2 (CORUM) [PMID 12226669]; U2SURP (CORUM) [PMID 12226669]; USP39 (CORUM) [PMID 12226669]; VIRMA (CORUM) [PMID 12226669]; WBP11 (CORUM) [PMID 12226669]; WDR83 (CORUM) [PMID 11991638]; WTAP (CORUM) [PMID 12226669]; XAB2 (IntAct/CORUM) [PMID 11991638, 12226669, 14681455, 25599396, 37165190, 37369199]; ZCCHC8 (CORUM) [PMID 11991638]; ZNF207 (CORUM) [PMID 12226669]; ZNF830 (IntAct) [PMID 14681455, 25599396, 37165190, 37369199].